Organism: Homo sapiens
Source: Rat Genome Database disease ontology annotations
Evidence codes: EXP inferred from experiment; IAGP association of genotype and phenotype

Genes annotated directly (2):
- FBP1 (fructose-bisphosphatase 1): EXP from CTD PMID:9382095; IAGP from ClinVar; IAGP from OMIM; 17 more
- ALDOB (aldolase, fructose-bisphosphate B): IAGP from ClinVar PMID:15880727; IAGP from ClinVar PMID:18541450; IAGP from ClinVar PMID:25741868; 1 more

Disease: fructose-1,6-bisphosphatase deficiency
A carbohydrate metabolic disorder that has material basis in a deficiency of fructose-1,6-bisphosphatase resulting in hypoglycemia and metabolic acidosis on fasting due to insufficient fructose bisphosphatase for gluconeogenesis.
Identifier: DOID:5204
Synonyms: autosomal recessive fructose 1,6-diphosphatase deficiency; Baker-Winegrad disease; FBP1D; fructose-1,6-bisphosphatase deficiencies; fructose-1,6-diphosphatase deficiencies; fructose-1,6-diphosphatase deficiency
Parent terms: is a carbohydrate metabolic disorder; is a Fructose Metabolism, Inborn Errors
